Gene set: GOBP_LIPID_DROPLET_ORGANIZATION
Species: Homo sapiens
Database: MSigDB 2026.2.Hs, GO biological process
Description: lipid droplet organization
Exact source: GO:0034389

Members (39):
- PLIN5 (perilipin 5)
- KAT5 (lysine acetyltransferase 5)
- CLSTN3 (calsyntenin 3)
- CHKA (choline kinase alpha)
- RAB40C (RAB40C, member RAS oncogene family)
- PLA2G4C (phospholipase A2 group IVC)
- CIDEA (cell death inducing DFFA like effector a)
- HILPDA (hypoxia inducible lipid droplet associated)
- PPID (peptidylprolyl isomerase D)
- FITM2 (fat storage inducing transmembrane protein 2)
- LDAH (lipid droplet associated hydrolase)
- ADIG (adipogenin)
- PNPLA3 (patatin like domain 3, 1-acylglycerol-3-phosphate O-acyltransferase)
- PLIN2 (perilipin 2)
- SQLE (squalene epoxidase)
- RNF213 (ring finger protein 213)
- FAF2 (Fas associated factor family member 2)
- TSPO2 (translocator protein 2)
- PRKAA1 (protein kinase AMP-activated catalytic subunit alpha 1)
- PPIA (peptidylprolyl isomerase A)
- PNPLA2 (patatin like domain 2, triacylglycerol lipase)
- CIDEC (cell death inducing DFFA like effector c)
- DAB2IP (DAB2 interacting protein)
- ZFYVE1 (zinc finger FYVE-type containing 1)
- RAB18 (RAB18, member RAS oncogene family)
- RAB3GAP1 (RAB3 GTPase activating protein catalytic subunit 1)
- PRKAA2 (protein kinase AMP-activated catalytic subunit alpha 2)
- SMIM22 (small integral membrane protein 22)
- CDS2 (CDP-diacylglycerol synthase 2)
- HSD17B13 (hydroxysteroid 17-beta dehydrogenase 13)
- PLIN3 (perilipin 3)
- MOSPD2 (motile sperm domain containing 2)
- CDS1 (CDP-diacylglycerol synthase 1)
- PISD (phosphatidylserine decarboxylase)
- FITM1 (fat storage inducing transmembrane protein 1)
- LDAF1 (lipid droplet assembly factor 1)
- CIDEB (cell death inducing DFFA like effector b)
- BSCL2 (BSCL2 lipid droplet biogenesis associated, seipin)
- AUP1 (AUP1 lipid droplet regulating VLDL assembly factor)
